endothelial cell differentiation
Mus musculus, miEAA, miRPathDB GO Biological process mature

microRNAs (2):
mmu-miR-142a-5p mmu-miR-186-5p
